Organism: Rattus norvegicus
Source: Gene Ontology annotations
Aspect: biological process
Evidence codes: ISO sequence orthology

Genes annotated directly (2):
- Gatad2a (GATA zinc finger domain containing 2A): acts upstream of or within, ISO
- Tfap2a (transcription factor AP-2 alpha): acts upstream of or within, ISO

GO term: anterior neuropore closure
The joining together of the neural folds of the rostral opening of the neural tube. The anterior neuropore appears before the process of neural tube closure is complete.
Identifier: GO:0021506
Parent terms: is a morphogenesis of embryonic epithelium; part of neuropore closure
